Organism: Homo sapiens
Source: Comparative Toxicogenomics Database

Marker or mechanism genes (105):
- ABCB11 (ATP binding cassette subfamily B member 11): PMID 11179459, 22461449, 24713091
- ABCC2 (ATP binding cassette subfamily C member 2): PMID 10869290, 17681005, 22521610
- ABCC3 (ATP binding cassette subfamily C member 3): PMID 22461449
- AGT (angiotensinogen): PMID 27989131
- ALDH1B1 (aldehyde dehydrogenase 1 family member B1): PMID 27989131
- ALDH8A1 (aldehyde dehydrogenase 8 family member A1): PMID 27989131
- BCAT1 (branched chain amino acid transaminase 1): PMID 27989131
- BEX4 (brain expressed X-linked 4): PMID 27989131
- BLVRA (biliverdin reductase A): PMID 18706437
- BTG3 (BTG anti-proliferation factor 3): PMID 27989131
- CADPS2 (calcium dependent secretion activator 2): PMID 26881866
- CAT (catalase): PMID 27989131
- CCL7 (C-C motif chemokine ligand 7): PMID 21224055
- CFHR5 (complement factor H related 5): PMID 27989131
- CNR1 (cannabinoid receptor 1): PMID 26884397
- CNR2 (cannabinoid receptor 2): PMID 26884397
- CXCL2 (C-X-C motif chemokine ligand 2): PMID 21224055
- CXCL8 (C-X-C motif chemokine ligand 8): PMID 21224055
- CYP1A2 (cytochrome P450 family 1 subfamily A member 2): PMID 27565560
- CYP27A1 (cytochrome P450 family 27 subfamily A member 1): PMID 15795599
- CYP2B10: PMID 22461449
- CYP3A11: PMID 22461449
- CYP4A14: PMID 22461449
- CYP7A1 (cytochrome P450 family 7 subfamily A member 1): PMID 22461449, 9797378
- CYP7B1 (cytochrome P450 family 7 subfamily B member 1): PMID 9802883
- CYP8B1 (cytochrome P450 family 8 subfamily B member 1): PMID 22461449
- DGAT2 (diacylglycerol O-acyltransferase 2): PMID 27989131
- DNAJB9 (DnaJ heat shock protein family (Hsp40) member B9): PMID 26881866
- DNAJC12 (DnaJ heat shock protein family (Hsp40) member C12): PMID 26881866
- EGR1 (early growth response 1): PMID 21224055
- ERLEC1 (endoplasmic reticulum lectin 1): PMID 26881866
- F2RL3 (F2R like thrombin or trypsin receptor 3): PMID 20974703
- FGA (fibrinogen alpha chain): PMID 20974703
- GTPBP2 (GTP binding protein 2): PMID 27989131
- HACL1 (2-hydroxyacyl-CoA lyase 1): PMID 26881866
- HAO2 (hydroxyacid oxidase 2): PMID 27989131
- HJV (hemojuvelin BMP co-receptor): PMID 27989131
- HOGA1 (4-hydroxy-2-oxoglutarate aldolase 1): PMID 27989131
- HSD3B7 (hydroxy-delta-5-steroid dehydrogenase, 3 beta- and steroid delta-isomerase 7): PMID 25526675
- ICAM1 (intercellular adhesion molecule 1): PMID 21224055
- ID4 (inhibitor of DNA binding 4): PMID 27989131
- IL6 (interleukin 6): PMID 22461449
- KANK1 (KN motif and ankyrin repeat domains 1): PMID 27989131
- LY96 (lymphocyte antigen 96): PMID 27989131
- MAPK13 (mitogen-activated protein kinase 13): PMID 20626112
- MAPK14 (mitogen-activated protein kinase 14): PMID 20626112
- MBOAT1 (membrane bound glycerophospholipid O-acyltransferase 1): PMID 27989131
- MIR130B (microRNA 130b): PMID 22363424
- MIR143 (microRNA 143): PMID 30125006
- MIR185 (microRNA 185): PMID 22363424
- MIR190A (microRNA 190a): PMID 22363424
- MIR218-1 (microRNA 218-1): PMID 22363424, 30125006
- MIR24-1 (microRNA 24-1): PMID 22363424
- MIR27B (microRNA 27b): PMID 22363424
- MIR337 (microRNA 337): PMID 22363424
- MIR351: PMID 22363424
- MIR361 (microRNA 361): PMID 22363424
- MIR377 (microRNA 377): PMID 22363424
- MIR411 (microRNA 411): PMID 22363424
- MIR704: PMID 22363424
- MIR743B: PMID 22363424
- MIR872: PMID 22363424
- MIR875 (microRNA 875): PMID 22363424
- MIR99A (microRNA 99a): PMID 22363424
- MIRLET7B (microRNA let-7b): PMID 22363424
- MIRLET7I (microRNA let-7i): PMID 22363424
- NFXL1 (nuclear transcription factor, X-box binding like 1): PMID 26881866
- NIBAN1 (niban apoptosis regulator 1): PMID 27989131
- NOS2 (nitric oxide synthase 2): PMID 12612912, 20626112
- NPL (N-acetylneuraminate pyruvate lyase): PMID 27989131
- NQO1 (NAD(P)H quinone dehydrogenase 1): PMID 22461449
- NR1H4 (nuclear receptor subfamily 1 group H member 4): PMID 22461449, 23178280, 39030772
- PAN2 (poly(A) specific ribonuclease subunit PAN2): PMID 26881866
- PDYN (prodynorphin): PMID 16919318
- PGCKA1 (PDCD10 and GCKIII kinases associated 1): PMID 27989131
- PON1 (paraoxonase 1): PMID 27989131
- RDX (radixin): PMID 17681005
- REEP5 (receptor accessory protein 5): PMID 26881866
- RELA (RELA proto-oncogene, NF-kB subunit): PMID 20626112
- RFLNB (refilin B): PMID 27989131
- SERPINA1 (serpin family A member 1): PMID 4117022
- SERPINA5 (serpin family A member 5): PMID 27989131
- SERPINE1 (serpin family E member 1): PMID 21224055
- SLC10A7 (solute carrier family 10 member 7): PMID 26881866
- SLC16A2 (solute carrier family 16 member 2): PMID 27989131
- SLC23A1 (solute carrier family 23 member 1): PMID 18706437
- SLC23A2 (solute carrier family 23 member 2): PMID 18706437
- SLC30A10 (solute carrier family 30 member 10): PMID 27989131
- SLC51A (solute carrier family 51 member A): PMID 16423920, 22461449
- SLC51B (SLC51 subunit beta): PMID 16423920, 22461449
- SLCO1A1: PMID 22461449
- SLCO1A4: PMID 22461449
- SNAI1 (snail family transcriptional repressor 1): PMID 21224055
- SORL1 (sortilin related receptor 1): PMID 26881866
- SORT1 (sortilin 1): PMID 28453831
- SRP72 (signal recognition particle 72): PMID 26881866
- SULT2B1 (sulfotransferase family 2B member 1): PMID 27052460
- TLR2 (toll like receptor 2): PMID 27989131
- TMED7 (transmembrane p24 trafficking protein 7): PMID 26881866
- TMEM117 (transmembrane protein 117): PMID 26881866
- TNF (tumor necrosis factor): PMID 20626112
- UBA5 (ubiquitin like modifier activating enzyme 5): PMID 26881866
- VCAM1 (vascular cell adhesion molecule 1): PMID 21224055
- VIL1 (villin 1): PMID 27989131
- WIPI1 (WD repeat domain, phosphoinositide interacting 1): PMID 27989131

Therapeutic target genes (6):
- IGF1 (insulin like growth factor 1): PMID 12826230
- NFE2L2 (NFE2 like bZIP transcription factor 2): PMID 20977460
- NR1H2 (nuclear receptor subfamily 1 group H member 2): PMID 17256725
- NR1H3 (nuclear receptor subfamily 1 group H member 3): PMID 17256725
- POMC (proopiomelanocortin): PMID 3421781
- TRAJ18 (T cell receptor alpha joining 18): PMID 32987112

Disease: Cholestasis
Identifier: MESH:D002779
